Structure: somatic muscle primordium (part 2 of 2)
Species: Drosophila melanogaster
Database: Alliance of Genome Resources curated wild-type expression
Description: Primordium of the larval segmentally-repeated body wall musculature. It arises from the outer layer of the trunk mesoderm. During germ band shortening (stage 13), it segregates into loose segmental clusters. Within these clusters, muscle formation proceeds by fusion of fusion competent myoblasts to muscle founder cells. Formation of the embryonic/larval somatic musculature is complete by stage 17.
Identifier: FBbt:00005518
Parent terms: is a developing embryonic structure; is a primordium; is a somatic trunk mesoderm derivative; part of presumptive embryonic/larval muscle system
Child terms with annotated genes: embryonic somatic muscle (38)

Genes expressed here, continued:
- mRpS26: (embryonic stage 12, RNA in situ); (embryonic stage 11, RNA in situ)
- Dr: (embryonic stage 12, RNA in situ); (embryonic stage 11, RNA in situ)
- Tm1: (embryonic stage 11, RNA in situ); (embryonic stage 12, RNA in situ)
- rump: (embryonic stage 12, RNA in situ); (embryonic stage 11, RNA in situ)
- Phb1: (embryonic stage 12, RNA in situ); (embryonic stage 11, RNA in situ)
- CG9300: (embryonic stage 11, RNA in situ); (embryonic stage 12, RNA in situ)
- Gdh: (embryonic stage 12, RNA in situ); (embryonic stage 11, RNA in situ)
- Neurochondrin: (embryonic stage 12, RNA in situ); (embryonic stage 11, RNA in situ)
- row: (embryonic stage 12, RNA in situ); (embryonic stage 11, RNA in situ)
- CG42724: (embryonic stage 12, RNA in situ); (embryonic stage 11, RNA in situ)
- Tailor: (embryonic stage 12, RNA in situ); (embryonic stage 11, RNA in situ)
- nau: (embryonic stage 11, RNA in situ); (embryonic stage 12, RNA in situ)
- CG8353: (embryonic stage 11, RNA in situ); (embryonic stage 12, RNA in situ)
- drongo: (embryonic stage 12, RNA in situ); (embryonic stage 11, RNA in situ)
- Btk: (embryonic stage 11, RNA in situ); (embryonic stage 12, RNA in situ)
- CG9663: (embryonic stage 12, RNA in situ); (embryonic stage 11, RNA in situ)
- Ak2: (embryonic stage 12, RNA in situ); (embryonic stage 11, RNA in situ)
- sug: (embryonic stage 12, RNA in situ); (embryonic stage 11, RNA in situ)
- AsnRS-m: (embryonic stage 11, RNA in situ); (embryonic stage 12, RNA in situ)
- CG7655: (embryonic stage 12, RNA in situ); (embryonic stage 11, RNA in situ)
- Naa35: (embryonic stage 11, RNA in situ); (embryonic stage 12, RNA in situ)
- l(2)k01209: (embryonic stage 11, RNA in situ); (embryonic stage 12, RNA in situ)
- Stt3B: (embryonic stage 12, RNA in situ); (embryonic stage 11, RNA in situ)
- scramb2: (embryonic stage 11, RNA in situ); (embryonic stage 12, RNA in situ)
- Prx5 (Peroxiredoxin 5): (embryonic stage 11, RNA in situ); (embryonic stage 12, RNA in situ)
- MICAL-like: (embryonic stage 12, RNA in situ); (embryonic stage 11, RNA in situ)
- CG4511: (embryonic stage 12, RNA in situ); (embryonic stage 11, RNA in situ)
- Ctps: (embryonic stage 12, RNA in situ); (embryonic stage 11, RNA in situ)
- kmr: (embryonic stage 11, RNA in situ); (embryonic stage 12, RNA in situ)
- Tom70: (embryonic stage 11, RNA in situ); (embryonic stage 12, RNA in situ)
- RhoGDI: (embryonic stage 12, RNA in situ); (embryonic stage 11, RNA in situ)
- ThrRS: (embryonic stage 11, RNA in situ); (embryonic stage 12, RNA in situ)
- miple2 (midkine and pleiotrophin 2): (embryonic stage 11, RNA in situ); (embryonic stage 12, RNA in situ)
- UGP: (embryonic stage 12, RNA in situ); (embryonic stage 11, RNA in situ)
- clu: (embryonic stage 11, RNA in situ); (embryonic stage 12, RNA in situ)
- CG7182: (embryonic stage 11, RNA in situ); (embryonic stage 12, RNA in situ)
- Chchd3: (embryonic stage 11, RNA in situ); (embryonic stage 12, RNA in situ)
- Gapdh1: (embryonic stage 12, RNA in situ); (embryonic stage 11, RNA in situ)
- Cortactin: (embryonic stage 11, RNA in situ); (embryonic stage 12, RNA in situ)
- CG9743: (embryonic stage 11, RNA in situ); (embryonic stage 12, RNA in situ)
- wcd: (embryonic stage 11, RNA in situ); (embryonic stage 12, RNA in situ)
- Ptx1 (Ptx1): (embryonic stage 11, RNA in situ); (embryonic stage 12, RNA in situ)
- Non3: (embryonic stage 12, RNA in situ); (embryonic stage 11, RNA in situ)
- Gcna: (embryonic stage 11, RNA in situ); (embryonic stage 12, RNA in situ)
- Atet: (embryonic stage 11, RNA in situ); (embryonic stage 12, RNA in situ)
- CG9630: (embryonic stage 11, RNA in situ); (embryonic stage 12, RNA in situ)
- Mat89Ba: (embryonic stage 12, RNA in situ); (embryonic stage 11, RNA in situ)
- Act57B: (embryonic stage 13, in situ reporter) PMID:11744367; (embryonic stage 14, in situ reporter) PMID:11744367; 11 more
- CG30349: (embryonic stage 11, RNA in situ); (embryonic stage 12, RNA in situ)
- CG11755: (embryonic stage 12, RNA in situ); (embryonic stage 11, RNA in situ)
- nclb: (embryonic stage 12, RNA in situ); (embryonic stage 11, RNA in situ)
- CG1785 (uncharacterized protein): (embryonic stage 12, RNA in situ); (embryonic stage 11, RNA in situ)
- Unc-115b: (embryonic stage 11, RNA in situ); (embryonic stage 12, RNA in situ)
- Tsp96F: (embryonic stage 11, RNA in situ); (embryonic stage 12, RNA in situ)
- alphaTub85E: (embryonic stage 13, immunohistochemistry) PMID:2295363
- Tehao: (embryonic stage 10, RNA in situ) PMID:12617819; (late extended germ band stage, RNA in situ) PMID:12617819; 3 more
- side-III: (embryonic stage, RNA in situ) PMID:28829740
- CG12128: (embryonic stage 11, RNA in situ); (embryonic stage 12, RNA in situ)
- pcs: (embryonic stage 11, RNA in situ); (embryonic stage 12, RNA in situ)
- Csl4: (embryonic stage 12, RNA in situ); (embryonic stage 11, RNA in situ)
- SERCA: (embryonic stage 11, RNA in situ); (embryonic stage 12, RNA in situ)
- ltl: (embryonic stage 12, RNA in situ); (embryonic stage 11, RNA in situ)
- LSm-4: (embryonic stage 12, RNA in situ); (embryonic stage 11, RNA in situ)
- Glys: (embryonic stage 11, RNA in situ); (embryonic stage 12, RNA in situ)
- pyd: (embryonic stage 11, RNA in situ); (embryonic stage 12, RNA in situ)
- tant: (embryonic stage 12, RNA in situ); (embryonic stage 11, RNA in situ)
- atl: (embryonic stage 12, RNA in situ); (embryonic stage 11, RNA in situ)
- Mef2: (embryonic stage 11, RNA in situ); (embryonic stage 14, in situ reporter) PMID:9882489; 2 more
- orion (orion): (embryonic stage 12, RNA in situ); (embryonic stage 11, RNA in situ)
- CG7519 (uncharacterized protein): (embryonic stage 11, RNA in situ); (embryonic stage 12, RNA in situ)
- kirre: (embryonic stage, in situ reporter); (embryonic stage 11, RNA in situ) PMID:10943839; 1 more
- Kr: (embryonic stage 10, immunohistochemistry) PMID:9428422; (embryonic stage 11, immunohistochemistry) PMID:9428422; 4 more
- tapas (tapas): (embryonic stage 12, RNA in situ); (embryonic stage 11, RNA in situ)
- CG5033 (uncharacterized protein): (embryonic stage 11, RNA in situ); (embryonic stage 12, RNA in situ)
- CG4069: (embryonic stage 12, RNA in situ); (embryonic stage 11, RNA in situ)
- CG5800: (embryonic stage 12, RNA in situ); (embryonic stage 11, RNA in situ)
- larp: (embryonic stage 12, RNA in situ); (embryonic stage 11, RNA in situ); 2 more
- Akt (Akt kinase): (embryonic stage 11, RNA in situ); (embryonic stage 12, RNA in situ)
- CG17768: (embryonic stage 11, RNA in situ); (embryonic stage 12, RNA in situ)
- Vha68-2: (embryonic stage 11, RNA in situ); (embryonic stage 12, RNA in situ)
- Dph1: (embryonic stage 12, RNA in situ); (embryonic stage 11, RNA in situ)
- Chrac-16: (embryonic stage 11, RNA in situ); (embryonic stage 12, RNA in situ)
- E2f2: (embryonic stage 11, RNA in situ); (embryonic stage 12, RNA in situ)
- zf30C: (embryonic stage 11, RNA in situ); (embryonic stage 12, RNA in situ)
- CG1542 (uncharacterized protein): (embryonic stage 12, RNA in situ); (embryonic stage 11, RNA in situ)
- kn (knot): (embryonic stage 10, immunohistochemistry) PMID:10068642
- Pax: (embryonic stage 14, RNA in situ) PMID:11520860; (embryonic stage 15, RNA in situ) PMID:11520860; 3 more
- eya: (embryonic stage 12, RNA in situ); (embryonic stage 11, RNA in situ)
- CG1354 (uncharacterized protein): (embryonic stage 12, RNA in situ); (embryonic stage 11, RNA in situ)
- yuri: (embryonic stage 12, RNA in situ); (embryonic stage 11, RNA in situ)
- Mpcp2: (embryonic stage 11, RNA in situ); (embryonic stage 12, RNA in situ)
- SP1173: (embryonic stage 11, RNA in situ); (embryonic stage 12, RNA in situ)
- Myc: (embryonic stage 11, RNA in situ); (embryonic stage 12, RNA in situ)
- mRpS5: (embryonic stage 12, RNA in situ); (embryonic stage 11, RNA in situ)
- mRpL39: (embryonic stage 11, RNA in situ); (embryonic stage 12, RNA in situ)
- SmydA-1: (embryonic stage 11, RNA in situ); (embryonic stage 12, RNA in situ)
- Sf3b6: (embryonic stage 12, RNA in situ); (embryonic stage 11, RNA in situ)
- Surf4: (embryonic stage 11, RNA in situ); (embryonic stage 12, RNA in situ)
- CG7841: (embryonic stage 11, RNA in situ); (embryonic stage 12, RNA in situ)
- Dg: (embryonic stage 11, RNA in situ); (embryonic stage 12, RNA in situ)
- RapGAP1: (embryonic stage 12, RNA in situ); (embryonic stage 11, RNA in situ)
- Rs1 (Rs1): (embryonic stage 12, RNA in situ); (embryonic stage 11, RNA in situ)
- CG3902: (embryonic stage 11, RNA in situ); (embryonic stage 12, RNA in situ)
- mge: (embryonic stage 12, RNA in situ); (embryonic stage 11, RNA in situ)
- side-IV: (embryonic stage 12, RNA in situ) PMID:28829740
- Dyro: (embryonic stage 12, RNA in situ); (embryonic stage 11, RNA in situ)
- l(3)07882: (embryonic stage 12, RNA in situ); (embryonic stage 11, RNA in situ)
- ttm50: (embryonic stage 12, RNA in situ); (embryonic stage 11, RNA in situ)
- SdhA (Succinate dehydrogenase, subunit A (flavoprotein)): (embryonic stage 12, RNA in situ); (embryonic stage 11, RNA in situ)
- eIF3g1 (eukaryotic translation initiation factor 3 subunit g1): (embryonic stage 11, RNA in situ); (embryonic stage 12, RNA in situ)
- CG4452: (embryonic stage 12, RNA in situ); (embryonic stage 11, RNA in situ)
- lolal: (embryonic stage 12, RNA in situ); (embryonic stage 11, RNA in situ)
- egl: (embryonic stage 12, RNA in situ); (embryonic stage 11, RNA in situ)
- mRpL22: (embryonic stage 11, RNA in situ); (embryonic stage 12, RNA in situ)
- POSH: (embryonic stage 12, RNA in situ); (embryonic stage 11, RNA in situ)
- Zasp52: (embryonic stage 12, RNA in situ); (embryonic stage 11, RNA in situ)
- Ugt37D1: (embryonic stage 11, RNA in situ); (embryonic stage 12, RNA in situ)
- Tm2: (embryonic stage 11, RNA in situ); (embryonic stage 12, RNA in situ)
- blow: (embryonic stage 12, RNA in situ); (embryonic stage 11, RNA in situ)
- Ndg: (embryonic stage 11, RNA in situ); (embryonic stage 12, RNA in situ)
- CG18754 (uncharacterized protein): (embryonic stage 12, RNA in situ); (embryonic stage 11, RNA in situ)
- CG5114: (embryonic stage 11, RNA in situ); (embryonic stage 12, RNA in situ)
- l(2)09851: (embryonic stage 11, RNA in situ); (embryonic stage 12, RNA in situ)
- mRpS30: (embryonic stage 11, RNA in situ); (embryonic stage 12, RNA in situ)
- gol: (embryonic stage 12, RNA in situ); (embryonic stage 11, RNA in situ)
- mbc: (embryonic stage 12, RNA in situ); (embryonic stage 11, RNA in situ)
- TFAM (mitochondrial transcription factor A): (embryonic stage 12, RNA in situ); (embryonic stage 11, RNA in situ)
- CG31038: (embryonic stage 11, RNA in situ); (embryonic stage 12, RNA in situ)
- Diap1: (embryonic stage 12, RNA in situ); (embryonic stage 11, RNA in situ)
- ab: (embryonic stage 12, RNA in situ); (embryonic stage 11, RNA in situ)
- E(spl)mbeta-HLH: (embryonic stage 11, RNA in situ); (embryonic stage 12, RNA in situ)
- CG8635: (embryonic stage 12, RNA in situ); (embryonic stage 11, RNA in situ)
- CG32066: (embryonic stage 11, RNA in situ); (embryonic stage 12, RNA in situ)
- jing: (embryonic stage 12, RNA in situ); (embryonic stage 11, RNA in situ)
- Polr1E: (embryonic stage 11, RNA in situ); (embryonic stage 12, RNA in situ)
- ND-30: (embryonic stage 11, RNA in situ); (embryonic stage 12, RNA in situ)
- CG10565: (embryonic stage 11, RNA in situ); (embryonic stage 12, RNA in situ)
- PheRS-m: (embryonic stage 12, RNA in situ); (embryonic stage 11, RNA in situ)
- Argk1: (embryonic stage 11, RNA in situ); (embryonic stage 12, RNA in situ)
- Mvk: (embryonic stage 12, RNA in situ); (embryonic stage 11, RNA in situ)
- Unc-115a: (embryonic stage 11, RNA in situ); (embryonic stage 12, RNA in situ)
- CG11158: (embryonic stage 12, RNA in situ); (embryonic stage 11, RNA in situ)
- CG5641: (embryonic stage 12, RNA in situ); (embryonic stage 11, RNA in situ)
- CG14207: (embryonic stage 11, RNA in situ); (embryonic stage 12, RNA in situ)
- ATPsynG (ATP synthase, subunit G): (embryonic stage 11, RNA in situ); (embryonic stage 12, RNA in situ)
- Tom40: (embryonic stage 12, RNA in situ); (embryonic stage 11, RNA in situ)
- spidey: (embryonic stage 12, RNA in situ); (embryonic stage 11, RNA in situ)
- msk (moleskin): (embryonic stage 11, RNA in situ); (embryonic stage 12, RNA in situ)
- CCT6: (embryonic stage 11, RNA in situ); (embryonic stage 12, RNA in situ)
- nuf: (embryonic stage 11, RNA in situ); (embryonic stage 12, RNA in situ)
- Nost: (embryonic stage 11, RNA in situ); (embryonic stage 12, RNA in situ)
- CG11658: (embryonic stage 11, RNA in situ); (embryonic stage 12, RNA in situ)
- PpD3: (embryonic stage 12, RNA in situ); (embryonic stage 11, RNA in situ)
- Trmt6: (embryonic stage 11, RNA in situ); (embryonic stage 12, RNA in situ)
- Trm7-32: (embryonic stage 11, RNA in situ); (embryonic stage 12, RNA in situ)
- ebd1: (embryonic stage 11, RNA in situ); (embryonic stage 12, RNA in situ)
- Smyd4-2: (embryonic stage 11, RNA in situ); (embryonic stage 12, RNA in situ)
- UQCR-C2: (embryonic stage 11, RNA in situ); (embryonic stage 12, RNA in situ)
- CG42507: (embryonic stage 11, RNA in situ); (embryonic stage 12, RNA in situ)
- CG11583: (embryonic stage 11, RNA in situ); (embryonic stage 12, RNA in situ)
- Zmynd8: (embryonic stage 12, RNA in situ); (embryonic stage 11, RNA in situ)
- mib2: (embryonic stage 15, RNA in situ) PMID:18198273; (embryonic stage 13, RNA in situ) PMID:18198273; 13 more
- betaTub60D: (embryonic stage 11, RNA in situ); (embryonic stage 12, RNA in situ)
- Afg3l2: (embryonic stage 12, RNA in situ); (embryonic stage 11, RNA in situ)
- emei: (embryonic stage 11, RNA in situ); (embryonic stage 12, RNA in situ)
- RalGPS: (embryonic stage 12, RNA in situ); (embryonic stage 11, RNA in situ)
- CG17124: (embryonic stage 12, RNA in situ); (embryonic stage 11, RNA in situ)
- Rrp45 (Rrp45): (embryonic stage 11, RNA in situ); (embryonic stage 12, RNA in situ)
- CG30460: (embryonic stage 12, RNA in situ); (embryonic stage 11, RNA in situ)
- Tre1: (embryonic stage 12, RNA in situ); (embryonic stage 11, RNA in situ)
- sing: (embryonic stage 11, RNA in situ); (embryonic stage 12, RNA in situ)
- CG9641: (embryonic stage 12, RNA in situ); (embryonic stage 11, RNA in situ)
- CG6937: (embryonic stage 12, RNA in situ); (embryonic stage 11, RNA in situ)
- su(Hw): (embryonic stage 12, RNA in situ); (embryonic stage 11, RNA in situ)
- ap: (embryonic stage 14, in situ reporter) PMID:21179520; (embryonic stage 12, RNA in situ); 2 more
- fbp: (embryonic stage 11, RNA in situ); (embryonic stage 12, RNA in situ)
- LUBEL: (embryonic stage 11, RNA in situ); (embryonic stage 12, RNA in situ)
- mRpL45 (mitochondrial ribosomal protein L45): (embryonic stage 11, RNA in situ); (embryonic stage 12, RNA in situ)
- vg: (embryonic stage 14, immunohistochemistry) PMID:8049469
- CG10341: (embryonic stage 12, RNA in situ); (embryonic stage 11, RNA in situ)
- Nle: (embryonic stage 12, RNA in situ); (embryonic stage 11, RNA in situ)
- meso18E: (embryonic stage 12, RNA in situ); (embryonic stage 11, RNA in situ)
- nxf2: (embryonic stage 12, RNA in situ); (embryonic stage 11, RNA in situ)
- chk: (embryonic stage 12, RNA in situ); (embryonic stage 11, RNA in situ)
- l(3)neo38: (embryonic stage 12, RNA in situ); (embryonic stage 11, RNA in situ)
- GluRIID: (embryonic stage 14, RNA in situ) PMID:15788778; (embryonic stage 13, RNA in situ) PMID:15788778; 2 more
- zld: (embryonic stage 12, RNA in situ); (embryonic stage 11, RNA in situ)
- Cat (Catalase): (embryonic stage 12, RNA in situ); (embryonic stage 11, RNA in situ)
- CG33672: (embryonic stage 11, RNA in situ); (embryonic stage 12, RNA in situ)
- Nmd3: (embryonic stage 11, RNA in situ); (embryonic stage 12, RNA in situ)
- Mhc: (embryonic stage 13, RNA in situ) PMID:18198273
- bys (by S6): (embryonic stage 11, RNA in situ); (embryonic stage 12, RNA in situ)
- Trl: (embryonic stage 11, RNA in situ); (embryonic stage 12, RNA in situ)
- CG4679: (embryonic stage 12, RNA in situ); (embryonic stage 11, RNA in situ)
- Sulf1: (embryonic stage 12, RNA in situ); (embryonic stage 11, RNA in situ)
- CG9588: (embryonic stage 11, RNA in situ); (embryonic stage 12, RNA in situ)
- CG5886: (embryonic stage 11, RNA in situ); (embryonic stage 12, RNA in situ)
- CG10286: (embryonic stage 11, RNA in situ); (embryonic stage 12, RNA in situ)
- ArgRS: (embryonic stage 11, RNA in situ); (embryonic stage 12, RNA in situ)
- GluRIIE: (embryonic stage 14, RNA in situ) PMID:15788778; (embryonic stage 15, RNA in situ) PMID:15788778; 2 more
- Gyg: (embryonic stage 12, RNA in situ); (embryonic stage 11, RNA in situ)
- Sf3b3: (embryonic stage 12, RNA in situ); (embryonic stage 11, RNA in situ)
- kri: (embryonic stage 12, RNA in situ); (embryonic stage 11, RNA in situ)
- CCT8 (Chaperonin containing TCP1 subunit 8): (embryonic stage 12, RNA in situ); (embryonic stage 11, RNA in situ)
- ras: (embryonic stage 12, RNA in situ); (embryonic stage 11, RNA in situ)
- path: (embryonic stage 12, RNA in situ); (embryonic stage 11, RNA in situ)
- Su(H): (embryonic stage 12, RNA in situ); (embryonic stage 11, RNA in situ)
- Nopp140: (embryonic stage 11, RNA in situ); (embryonic stage 12, RNA in situ)
- vimar: (embryonic stage 12, RNA in situ); (embryonic stage 11, RNA in situ)
- RpL13A: (embryonic stage 12, RNA in situ); (embryonic stage 11, RNA in situ)

Further genes annotated to more specific terms (26):
Trap1, Ephrin, Fmr1, dlg1, emb, Marf, lola, spict, mbl, app, spg, org-1, CG2121, jhamt, eve, Mes2, Cf2, galectin, slou, Rnp4F, Spp, hoip, svp, jeb, LanB1,
tin
